Organism: Escherichia coli K-12
Source: Gene Ontology annotations
Aspect: molecular function
Evidence codes: IBA biological aspect of ancestor; IDA direct assay; IEA electronic annotation

Genes annotated directly (1):
- murC: enables, IDA PMID:7601127; IDA PMID:8634271; IEA; IBA

GO term: UDP-N-acetylmuramate-L-alanine ligase activity
Catalysis of the reaction: L-alanine + ATP + UDP-N-acetylmuramate = ADP + 2 H+ + phosphate + UDP-N-acetylmuramoyl-L-alanine.
Identifier: GO:0008763
Parent terms: is a acid-amino acid ligase activity
